Phenotype: normal anaerobic cell population growth
Species: Schizosaccharomyces pombe
Database: PomBase single-locus phenotype annotations
Description: A cell population phenotype in which a population of cells grow normally (i.e. indistinguishably from wild type) under anaerobic conditions.
Identifier: FYPO:0001753
Parent terms: is a normal cell population growth

Genes whose perturbation gives this phenotype (18):
- bcp1 (thioredoxin peroxidase): bcp1delta (deletion, cell growth assay) PMID:24521463
- ctt1 (catalase A): ctt1delta (deletion, cell growth assay) PMID:24521463; ctt1delta (deletion, cell growth assay) PMID:27005325
- egt1 (ergothioneine biosynthesis protein Egt1): egt1delta (deletion, cell growth assay) PMID:27005325
- gcs1 (glutamate-cysteine ligase Gcs1): gcs1delta (deletion, cell growth assay) PMID:27005325
- gpx1 (H2O2 scavenger glutathione peroxidase Gpx1): gpx1delta (deletion, cell growth assay) PMID:24521463
- gsa1 (glutathione synthetase large and small subunit Gsa1): gsa1delta (deletion, cell growth assay) PMID:27005325
- hmt2 (sulfide-quinone oxidoreductase): hmt2delta (deletion, cell growth assay) PMID:27005325
- ins1 (INSIG domain protein): ins1delta (deletion, cell growth assay) PMID:15797383
- pap1 (DNA-binding transcription factor, oxidative stress-responsive Pap1/Caf3): pap1delta (deletion, cell growth assay) PMID:24521463
- pcs2 (phytochelatin synthetase): pcs2delta (deletion, cell growth assay) PMID:27005325
- pgr1 (glutathione reductase Pgr1;glutathione-disulfide reductase Pgr1): pgr1delta (deletion, cell growth assay) PMID:28640807; pgr1+ (wild_type, Knockdown, cell growth assay) PMID:16950927
- pmp20 (thioredoxin-related chaperone Pmp20): pmp20delta (deletion, cell growth assay) PMID:24521463
- sod1 (superoxide dismutase Sod1): sod1delta (deletion, cell growth assay) PMID:16299000; sod1delta (deletion, cell growth assay) PMID:27005325
- sod2 (manganese superoxide dismutase): sod2delta (deletion, cell growth assay) PMID:27005325
- sre2 (membrane-tethered transcription factor): sre2delta (deletion, cell growth assay) PMID:15797383
- srx1 (sulfiredoxin): srx1delta (deletion, cell growth assay) PMID:27005325
- sty1 (mitogen-activated protein kinase Sty1): sty1delta (deletion, cell growth assay) PMID:27005325
- trr1 (thioredoxin reductase Trr1): trr1delta (deletion, cell growth assay) PMID:24521463
